positive regulation of non-canonical NF-kappaB signal transduction
Xenopus tropicalis, Gene Ontology annotations

Any process that activates or increases the frequency, rate or extent of the non-canonical NF-kappaB cascade.

Identifier: GO:1901224
Synonyms: activation of non-canonical NF-KB signaling; activation of noncanonical NF-kappaB signaling; activation of noncanonical nuclear factor kappaB (NF-kappaB) pathway; positive regulation of NIK/NF-kappaB cascade; positive regulation of NIK/NF-kappaB signaling; positive regulation of non-canonical NF-KB signaling
Parent terms: is a regulation of non-canonical NF-kappaB signal transduction; is a positive regulation of intracellular signal transduction
Regulates: positively regulates non-canonical NF-kappaB signal transduction
Aspect: biological process
Evidence codes: IBA biological aspect of ancestor

Genes annotated directly (3):
- lrrc19 (leucine rich repeat containing 19): involved in, IBA
- c1qtnf4 (C1q and TNF related 4): involved in, IBA
- sash1 (SAM and SH3 domain containing 1): involved in, IBA
